inositol phosphate phosphatase activity
Candida dubliniensis CD36, Gene Ontology annotations

Catalysis of the reaction: inositol phosphate(n) + H2O = inositol phosphate(n-1) + phosphate. This reaction is the removal of a phosphate group from an inositol phosphate.

Identifier: GO:0052745
Parent terms: is a phosphatase activity
Child terms with annotated genes: inositol bisphosphate phosphatase activity (3); inositol trisphosphate phosphatase activity (3); inositol tetrakisphosphate phosphatase activity (1); inositol pentakisphosphate phosphatase activity (1)
Aspect: molecular function
Evidence codes: IEA electronic annotation

Genes annotated directly (1):
- CD36_52040 (polyphosphatase): enables, IEA

Further genes annotated to more specific terms (3):
- CD36_22490 (phosphatidylinositol-3-/phosphoinositide 5-phosphatase)
- HAL21 (putative 3'(2'),5 bisphosphonucleoside 3'(2')-phosphohydrolase)
- HAL22 (Hal22p)
